Organism: Homo sapiens
Source: Enrichr library SubCell BarCode
Set type: proteins located in a subcellular compartment
Resource: http://www.subcellbarcode.org/

Genes (620):
SHPRH, ZNF79, RPL18A, EZH1, ZNF12, RBM4B, DNTTIP1, NUSAP1, GLI4, PABPC1L, RBM42, RPL15, ZNF594, ZNF184, STAU2, DDX6, PRPF31, STAU1, DROSHA, EPOP, RPL37, ZNF623, PHOX2B, EXOSC8, XRCC5,
CHD3, RBM3, EXOSC2, YBX1, DGCR8, TPP2, ZNF320, ERICH1, RPS29, DHX57, ZKSCAN4, RPS26, MED24, ZNF561, CDK13, ZC3H8, TTC23, YTHDF1, SLX4, NOM1, NOP16, DDX3Y, ZBTB48, TIGD7, ZNF407,
BBX, ZNF668, SP110, IFI16, TMA16, MUS81, TCEANC2, C1orf35, RPS13, ABRAXAS1, RPS8, ZCCHC17, SRP14, RPL12, ZNF189, RPL10, ZNF629, KDM2B, RPLP0, MAGEF1, PURB, RPL11, RPS25, LARP4B, POLR3H,
WRN, MED13L, RPL35, POLR2F, TOP1, SNRNP70, ZNF780A, SSX2IP, ZNF385A, RPL26, MCM10, SRBD1, ZNF136, SIRT7, RBMS2, SRSF1, RPL4, RPL36, ZNF593, THAP12, CHD6, PARP4, DDX55, ZBED6, MVP,
PRPF3, PHF8, EXOSC7, WDR59, DCLRE1A, CHD7, ZNF699, TAF5L, ZFC3H1, VAMP5, IARS1, RPL28, ZNF749, EME1, ZNF550, ZNF697, ZNF275, RPP30, SNRPF, SAMD4B, RBMX2, DHX37, ZBTB24, THAP4, SS18L2,
MKRN3, IGF2BP1, RPLP1, PRKRA, CAPRIN2, C18ORF21, RPS27A, ZXDC, ZNF707, ZNF611, EXOSC6, TARBP2, TASP1, HJURP, DIMT1, ASTE1, TERF2, ATXN7L2, MORF4L2, CDC27, TNRC6B, ZKSCAN8, MED12, PABPC4, ZNF74,
CMAS, RPL29, SRP9, RPS14, BAP1, SPATS2, SIN3A, RPS18, POLR1G, DDX20, ZFP37, TRMT61A, POLR3A, RPS23, RC3H1, ZCCHC3, ZNF175, TBX2, HNRNPAB, JARID2, GZF1, DDX60, TOP3B, AHDC1, HNRNPUL1,
RPLP2, FBXL6, ZFP64, FAM111A, SPATS2L, RPL22L1, SPOUT1, ZNHIT6, YY1AP1, MSL1, RPP38, ZBTB21, EXOSC9, MIDEAS, CASC3, RPL23A, NOP9, ZBTB41, PLAGL2, RPL37A, ZNF142, LARS1, RPL32, WDR76, CAPRIN1,
LYAR, RNF10, ZSCAN16, ZNF525, BAZ1A, NSUN5, TUT7, ESCO2, TRMT6, ZNF664, TRIP12, MSL2, LSM14B, HNRNPU, ZNF484, ZNF787, HASPIN, TRIM56, ZNF34, HNRNPD, TADA1, XRCC6, CBX4, DHX29, LARP1,
KIF18A, ATXN7, SNRNP48, ZNF319, AIMP2, RPL21, ZC3H7B, ING1, RFC3, RPS3, ZNHIT3, CTCF, ZNF274, ERI1, ZNF627, THAP7, ZNF394, PHC2, TRMT10B, ZFP82, DCAF4, ZNF770, CRAMP1, ZNF48, PARP2,
MARS1, SRPK2, THAP11, ZIK1, ZNF691, TSLIG3A, ZNF667, MCPH1, ZNF398, C19orf53, TAF1D, UPF3B, RFC2, WDR82, RNF2, GTF3C2, ZNF544, CBX6, THAP9, ZFP90, PUM2, RBM6, SART3, GYG1, DICER1,
MOV10, AGO1, ZNF526, UBR5, TADA2B, ZNF66, RPL6, ALKBH2, GON4L, G3BP2, QARS, CMSS1, GIN1, RPS15A, APOBEC3C, IQCE, RPL3L, PRDM15, PURA, RC3H2, CENATAC, POLR3D, RPL14, REST, RPL3,
EXOSC4, ZNF304, DAXX, RPS10, UPF1, RPS4Y1, CHLSN, PYM1, BRD7, EXOSC1, LCA5, ZNF71, ZNF574, RPS11, ZNF791, PLRG1, ZNF346, RPL30, ASXL2, ZMAT3, ZFP91, ZFP30, ALDH16A1, RPS4X, ZNF329,
NUAK1, WDR74, RPP25L, ZFAT, RPP25, MYNN, PATZ1, FAM111B, IBTK, SRPK1, RECQL5, TDRD3, NEIL1, CKAP2L, LIAT1, PHC1, C11ORF48, PCGF2, ZNF267, FAM204A, CCDC106, ZNF155, GATAD1, RPS2, RPL31,
EIF2AK2, UIMC1, ZNF33A, POP4, HNRNPF, RFC1, BTBD1, CDK2AP1, ZNF587, POLR3B, DHX36, SCAPER, PTBP1, MED19, RMND5B, ZCRB1, NSUN2, SYNCRIP, ELOA, MTHFSD, KIN, TAF1C, SENP5, SLC40A1, ZNF134,
MSL3, NCBP2, GGNBP2, ZNF121, RPS5, ZNF7, POP7, ZNF696, SETX, CCDC9B, LLPH, MSI2, ZNF16, RPL35A, MED13, FAM120C, TERF1, ZNF90, FAU, ZNF563, HELZ, FXR1, ZNF672, EDC4, DDX23,
MPHOSPH6, PRR3, PUM1, RPS20, TAF1B, RPS3A, POLR1E, MIOS, EXOSC10, PRRC2C, BARD1, RPL19, FBXO45, RSBN1L, ZNF205, PRPF19, TAF1A, MBD4, RPL13, RPL8, POLR3F, ZNF449, ZNF689, ZNF512B, ZNF805,
ZNF165, MTREX, KAT2B, ZNF823, RPS12, H1-10, SECISBP2L, PHF6, BLM, EXOSC5, SRSF4, AGO3, KLF4, SGO2, DARS1, ZNF264, FMR1, WDR25, ENOX2, YBX3, EXOSC3, ZNF146, RPL22, SDAD1, GYS1,
NFX1, APTX, HELZ2, TRMT2A, MSI1, POLR3E, MKRN1, ZNF141, SRSF6, ZNF606, ZNF776, KARS1, ZNF408, FIZ1, ZNF24, RPL34, ZNF875, NPM3, MEI1, RPL9, RPL13A, ZNF771, MARF1, ZNF768, ZBTB49,
RPP40, EEF1E1, MTBP, PRPF4, SECISBP2, G3BP1, RPL36AL, RBMS3, ZNF335, ERCC6, RPS19, RIOX2, LARP4, NCBP1, BRCA1, DDX5, RPL27, HNRNPA0, ZNF567, BUD23, GEMIN2, C1D, ZNF649, ZNF268, ZSCAN31,
NUCLEOLIN, CREBL2, ZBTB7B, CELF1, TUBA8, TICRR, KLHL12, ZRSR2, ZBTB7A, ZNF773, RPL24, LARP1B, FAM120A, IGHMBP2, IGF2BP3, ZCCHC4, EPRS1, DONSON, TNRC6C, GPATCH4, SNRPA1, POP5, TSR1, NMNAT1, RPL7A,
ZNF485, ZNF467, ZSCAN21, ZNF510, ZNF670, ZNF276, ASXL1, HNRNPM, ZNF564, RPL5, PRRC2B, RBM47, TEP1, AIMP1, TOE1, POLQ, MED10, NOL12, RPS7, POP1, IGF2BP2, ZBTB25, YTHDC2, BCAS2, MAZ,
FHOD3, RPL7, RBMS1, SART1, RPS6, PRRC2A, RPL10A, LSM11, ZNF101, ZNF692, SAMD4A, SPTY2D1, PABPC4L, METTL16, CDC5L, RSBN1, RPS16, RBAK, ZNF506, TNRC6A, RESF1, RPSA, TRMT1L, TARS3, ZNF180,
SUPT20H, GTF3C4, AGO2, RPS24, SRSF3, TSPYL1, MBD3, SRSF5, OASL, NUFIP1, ATXN7L3, ZNF28, RARS1, UBA52, BUD13, ZNF652, ZNF358, ZNF497, DDX3X, RPL18, RPS28, ZNF302, RPS15, RECQL4, ARID2,
CIRBP, ZSCAN30, PABPC1, ZNF816, NPM1, PHF10, ZC3H4, ZSCAN29, SNRNP35, DERA, DRC4, RBM41, DCP2, FXR2, RPP14, RPL27A, ZNF181, BDP1, EIF2S2, WDR24

Gene list: H322 Nuclear N1 30609389
